Relations of Homo sapiens MYBL2 in MSigDB transcription factor motif sets, through Pathway Commons

MYBL2 has its expression controlled by REPIN1.